Disease: congenital myasthenic syndrome 4A
Species: Homo sapiens
Database: Rat Genome Database disease ontology annotations
Description: A congenital myasthenic syndrome characterized by postsynaptic neuromuscular junction defects, early-onset progressive muscle weakness, and prolonged opening and activity of the acetylcholine receptor channel that has material basis in heterozygous or rarely biallelic mutation in the CHRNE gene on chromosome 17p13.
Identifier: DOID:0110678
Synonyms: CMS1A1; CMS4A; CMS Ia1; congenital myasthenic syndrome 4A, slow-channel; Congenital Myasthenic Syndrome Type Ia1; congenital myasthenic syndrometype Ia1
Parent terms: is a autosomal dominant disease; is a autosomal recessive disease; is a congenital myasthenic syndrome 4
Evidence codes: IAGP association of genotype and phenotype; ISS sequence or structural similarity

Genes annotated directly (1):
- CHRNE (cholinergic receptor nicotinic epsilon subunit): IAGP from OMIM; IAGP from ClinVar PMID:10496269; IAGP from ClinVar PMID:10962020; 13 more
